holoprosencephaly 9
Danio rerio, Alliance of Genome Resources disease annotations

A holoprosencephaly that has material basis in heterozygous mutation in the GLI2 gene on chromosome 2q14.

Identifier: DOID:0110873
Synonyms: HOLOPROSENCEPHALY WITH MICROPHTHALMIA AND FIRST BRANCHIAL ARCH ANOMALIES; HPE9; Pituitary Anomalies with Holoprosencephaly-Like Features
Parent terms: is a autosomal dominant disease; is a polydactyly; is a holoprosencephaly; is a hypopituitarism
Evidence codes: IEA electronic annotation

Associated genes (2):
- gli2a (GLI family zinc finger 2a): implicated via orthology, IEA based on GLI2 (Hsa)
- gli2b (GLI family zinc finger 2b): implicated via orthology, IEA based on GLI2 (Hsa)
